Gene list: endocardial cushion development
Species: Homo sapiens
Database: Harmonizome dataset GO Biological Process Annotations
Description: The progression of a cardiac cushion over time, from its initial formation to the mature structure. The endocardial cushion is a specialized region of mesenchymal cells that will give rise to the heart septa and valves. (Gene Ontology, GO_0003197)
Link: http://amigo.geneontology.org/amigo/term/GO:0003197
Set type: biological process
Association: gene-biological process associations from curated gene annotations
Measurement: association by literature curation

Genes (8):
- BMP4 (bone morphogenetic protein 4)
- CRELD1 (CRELD disulfide isomerase 1)
- ERBB3 (erb-b2 receptor tyrosine kinase 3)
- FOXF1 (forkhead box F1)
- GATA4 (GATA binding protein 4)
- NEDD4 (NEDD4 E3 ubiquitin protein ligase)
- TBX5 (T-box transcription factor 5)
- THBS1 (thrombospondin 1)
